GO term: intracellular sodium ion homeostasis
Species: Rattus norvegicus
Database: Gene Ontology annotations
Description: A homeostatic process involved in the maintenance of a steady state level of sodium ions within a cell.
Identifier: GO:0006883
Synonyms: cellular sodium ion homeostasis
Parent terms: is a intracellular monoatomic cation homeostasis; is a sodium ion homeostasis
Aspect: biological process
Evidence codes: IBA biological aspect of ancestor; IDA direct assay; IEA electronic annotation; IMP mutant phenotype; ISO sequence orthology; TAS traceable author statement

Genes annotated directly (11):
- Agt (angiotensinogen): involved in, IMP PMID:16380540
- Agtr2 (angiotensin II receptor, type 2): involved in, IMP PMID:16380540
- Atp1a2 (ATPase Na+/K+ transporting subunit alpha 2): involved in, IBA; IEA; ISO
- Atp1b1 (ATPase Na+/K+ transporting subunit beta 1): involved in, IBA; IEA; ISO
- C7 (complement C7): involved in, IMP PMID:10792960
- Chp2 (calcineurin-like EF hand protein 2): involved in, TAS PMID:12576672
- Scnn1a (sodium channel epithelial 1 subunit alpha): involved in, IDA PMID:17562820; IEA; ISO
- Scnn1b (sodium channel epithelial 1 subunit beta): involved in, IDA PMID:17562820; IEA; ISO
- Scnn1g (sodium channel epithelial 1 subunit gamma): involved in, IDA PMID:17562820; IEA; ISO
- Sgk1 (serum/glucocorticoid regulated kinase 1): involved in, IDA PMID:11250940
- Slc9a1 (solute carrier family 9 member A1): involved in, IEA; ISO

Genes annotated directly: acts upstream of or within, ISO (7):
Il1a, Nr3c2, Slc12a2, Slc1a3, Spp1, Tmprss3, Umod

Genes annotated directly: involved in, IBA; ISO (4):
- Atp1a1 (ATPase Na+/K+ transporting subunit alpha 1)
- Atp1a3 (ATPase Na+/K+ transporting subunit alpha 3)
- Atp1b2 (ATPase Na+/K+ transporting subunit beta 2)
- Atp1b3 (ATPase Na+/K+ transporting subunit beta 3)

Genes annotated directly: involved in, ISO (4):
- Chp1 (calcineurin-like EF-hand protein 1)
- Slc8a1 (solute carrier family 8 member A1)
- Fxyd2 (FXYD domain-containing ion transport regulator 2)
- Slc9a3 (solute carrier family 9 member A3)

Genes annotated directly: involved in, IBA (4):
- Atp12a (ATPase H+/K+ transporting non-gastric alpha2 subunit)
- Atp1a4 (ATPase Na+/K+ transporting subunit alpha 4)
- Atp4a (ATPase H+/K+ transporting subunit alpha)
- Atp4b (ATPase H+/K+ transporting subunit beta)

Complexes and other annotated entities (1):
- Amiloride-sensitive sodium channel complex, alpha-beta-gamma: involved in, IDA PMID:17562820
